Menadione
Homo sapiens, Enrichr library IDG Drug Targets 2022

Set type: protein targets of a drug or compound
Resource: https://drugcentral.org/

Genes (12):
AOX1, CDC25A, CDC25B, CDC25C, DUSP1, DUSP6, GSR, IDO1, MAOA, MAOB, TPR, UCHL3
